Disease: Congenital Nephrotic Syndrome with or without Ocular Abnormalities
Species: Homo sapiens
Database: Rat Genome Database disease ontology annotations
Identifier: DOID:9001617
Parent terms: is a familial nephrotic syndrome; is a Eye Abnormalities
Child terms with annotated genes: nephrotic syndrome type 5 (2)
Evidence codes: ISO sequence orthology

Genes annotated directly (1):
- MMP1 (matrix metallopeptidase 1): ISO PMID:11014984

Further genes annotated to more specific terms (2):
PPP2R5D, LAMB2
